# PMC7553275-ppat.1008851.s008.xlsx-Up Ehec Sig 0 05-GeneSymbol

Organism: Homo sapiens
Source: Enrichr library Rummagene signatures
Set type: gene sets mined from supplementary tables of open-access papers
Resource: https://rummagene.com/

Labelled up (1195):
ABCA5, ABCC5, ABCG2, ABHD3, ACBD3, ACSL3, ACSL4, ACTG1, ADAM9, ADAMTS15, ADCY4, ADGRF1, ADM, ADNP2, ADPRM, AEBP2, AFF4, AFTPH, AGFG1, AHCTF1, AHDC1, AHR, AHRR, AK3, AK6,
AKAP12, AKAP17A, AKAP17BP, AKAP8L, ALCAM, ALDH1A3, ALDOA, ALS2CL, AMY1A, AMY1B, AMY1C, AMY2A, AMY2B, ANG, ANGPTL8, ANKHD1, ANKHD1-EIF4EBP3, ANKRD37, ANKRD50, ANO9, ANP32E, AOAH, AP1AR, AP2S1, ARAP2,
AREG, ARFGAP3, ARFIP1, ARHGAP17, ARHGAP21, ARHGAP27, ARHGAP42, ARID3B, ARID4A, ARID4B, ARIH1, ARL4C, ARL5B, ARL6IP1, ARL6IP5, ARL8A, ARL8B, ARMCX3, ARRDC3, ARTN, ATAD2B, ATF2, ATF3, ATG14, ATG16L2,
ATG9B, ATP10B, ATP1B1, ATP6AP2, ATP6V0B, ATP6V1G1, ATXN2, ATXN2L, ATXN7, AURKC, AZIN1, B3GAT2, B3GNT5, BACH1, BAD, BAG4, BAIAP2L2, BBC3, BBLN, BCKDHB, BCL10, BCL3, BCL6, BCO1, BCOR,
BDKRB1, BHLHE40, BIK, BIRC3, BNIP1, BNIP3, BNIP3L, BNIP5, BRAF, BRI3, BSG, BST2, BTG2, BTG3, BTN2A1, BTN2A2, BTN2A3P, C2CD4A, CAB39, CACNB1, CACUL1, CALCOCO1, CALCOCO2, CAMK2D, CAMLG,
CAMSAP2, CAPN12, CAPN8, CARD10, CARD19, CARHSP1, CARS1, CBLC, CBX4, CCDC146, CCDC174, CCDC85A, CCDC9, CCL2, CCL20, CCNC, CCNG2, CCNL1, CCNL2, CCSER2, CD164, CD2AP, CD40, CD55, CD70,
CD99, CDA, CDC25B, CDC37L1, CDC42EP2, CDC42EP5, CDC42SE1, CDC50A, CDH24, CDK17, CDK2, CDK2AP2, CDK7, CDKN1A, CDKN1C, CDV3, CDYL2, CEACAM1, CEACAM5, CEACAM6, CEACAM7, CEBPB, CEBPD, CELF1, CELF2,
CENPT, CEP72, CFL1, CGN, CHAC1, CHIC2, CHMP1B, CHMP2B, CHMP4B, CHMP4BP1, CIB1, CITED4, CKB, CLASRP, CLDN1, CLDN12, CLDN15, CLDN4, CLDND1, CLIC1, CLIC3, CLIC4, CLIP4, CLK1, CLK3,
CLN3, CMPK1, CNN3, CNOT9, COL16A1, COL7A1, COL9A2, COPE, COQ10B, CORO1A, COTL1, COX6A1, COX6B2, CPD, CPEB2, CPEB3, CPEB4, CPNE7, CRABP2, CREB5, CREBRF, CRLF3, CRYBG2, CSF1, CSF2,
CSNK2B, CST3, CTNND1, CTSD, CTSS, CTTNBP2NL, CX3CL1, CXADR, CXCL1, CXCL2, CXCL3, CXCR4, CYP1A1, CYP1B1, CYP2B6, CYP2C18, CYP2C19, CYP2C9, CYRIB, CYSRT1, CYSTM1, DAPK3, DCAF15, DCTN6, DCUN1D3,
DDAH2, DDIT3, DDIT4, DDX39B, DDX47, DEK, DENND3, DENND6A, DGKE, DHRS9, DIAPH2, DLK2, DNAJB1, DNAJB6, DNAJB9, DNM1, DPCD, DPM2, DPM3, DPYD, DRAP1, DRC10, DSTN, DTX2, DUOX2,
DUSP1, DUSP10, DUSP4, DUSP5, DUSP6, E2F3, EAF1, ECT2, EDC3, EDN2, EEIG1, EFNA1, EHF, EIF1, EIF4A1, EIF4A2, EIF5A, EIF5AL1, ELF3, ELOVL1, ELOVL5, EMD, ENO2, EOLA1, EOLA2,
EPHA2, EPOR, EPS8, EPS8L1, EPS8L3, ERBIN, EREG, ERG28, ERH, ERLN, ERRFI1, ESCO1, ETS1, EXT1, EZH2, F3, FA2H, FADS1, FADS3, FAM107B, FAM199X, FAM219A, FAM241A, FAM91A1, FAU,
FBXL12, FBXL2, FBXO32, FBXW7, FCHSD2, FDFT1, FEM1B, FEM1C, FER1L6, FGD2, FGD6, FGFBP1, FHIP2A, FHL2, FLNA, FNBP4, FNDC3B, FOS, FOSB, FOSL1, FOXA3, FOXJ3, FOXN2, FOXO1, FOXO3,
FRMD3, FSTL1, FSTL3, FTL, FTSJ1, FXYD3, FXYD5, G0S2, GABARAPL1, GABARAPL2, GABARAPL3, GABBR1, GAD1, GAN, GATAD2B, GBP1, GBP2, GBP3, GCC2, GCH1, GCKR, GCOM1, GCSAM, GDA, GDF15,
GEM, GGT7, GIPR, GLCE, GLIPR1, GLUL, GNA13, GNA15, GNAI1, GNAI3, GNAS, GNG12, GOLGA5, GOLGA7B, GOLPH3, GON4L, GPBP1, GPBP1L1, GPCPD1, GPS1, GPX4, GRB7, GRHL1, GRHL3, GRPEL2,
GSKIP, GSTP1, GTF2A2, GTPBP1, GTPBP2, GUCA2A, GUK1, H1-0, H1-10, H1-2, H2AC4, H2AC8, H2BC18, H2BC5, H3-3A, H3-5, HBEGF, HCN3, HECA, HES5, HIF1A, HIGD2A, HIGD2B, HILPDA, HIPK1,
HIPK3, HIVEP1, HMGB2, HMGCR, HMGCS1, HNRNPA3, HNRNPC, HNRNPCL1, HNRNPCL2, HNRNPCL4, HNRNPD, HNRNPDL, HNRNPK, HNRNPL, HNRNPR, HS3ST1, HSBP1L1, HSD17B12, HSD17B7, HSPA13, HSPA1A, HSPA1B, HSPG2, HTR1D, HYCC2,
IBTK, ICAM1, ID2, ID3, IER3, IER3IP1, IFNGR1, IFNGR2, IFRD1, IFT57, IGFBP3, IGSF6, IKZF2, IL1A, IL1B, IL20, IL6ST, IMPA1, INO80C, INPP1, INSIG1, IRAK2, IRF1, IRF6, IRF7,
ISG15, ISG20, ITCH, ITGAV, ITGB8, ITSN2, IZUMO4, JAG1, JCAD, JMJD6, JPT1, JUN, JUNB, KCMF1, KCNK1, KCTD9, KDM6B, KDM7A, KDSR, KHDC4, KIAA1191, KIAA1217, KIF2A, KIFC2, KLC1,
KLF3, KLF4, KLF5, KLHL5, KMT2A, KMT5C, KPNA4, KRAS, KRT16, KRT17, KRT6A, KRT6B, KRT6C, LAMTOR3, LAMTOR5, LCOR, LDAF1, LDLR, LENG8, LGALS1, LGMN, LHFPL2, LIF, LIMS1, LIPG,
LITAF, LMAN1, LMBR1, LMNTD2, LMO7, LMOD1, LNX2, LOXL4, LPIN1, LPP, LRIG2, LRP6, LRRC42, LRRFIP1, LRRFIP2, LSAMP, LSM12, LSMEM1, LTB, LURAP1L, LYN, LYPD5, LYPLA1, MAFF, MAFG,
MAML2, MAP1LC3A, MAP1LC3B, MAP1LC3B2, MAP3K8, MAPK3, MAPK6, MAPK9, MAPRE3, MARCHF5, MARCHF7, MAST4, MATR3, MAX, MB21D2, MBD5, MBD6, MBIP, MBNL2, MCU, MDM4, MED14, MED28, MED30, MEF2A,
MEF2C, METTL26, MICA, MICB, MIDEAS, MMD, MMP1, MNMIP1, MNT, MOB1A, MPZL3, MRGBP, MRPL14, MRPS6, MSANTD3, MSH5, MSMO1, MST1, MST1L, MSX1, MT-CO2, MT-CO3, MT-CYB, MT-ND4, MTHFD2,
MTMR10, MTMR11, MTMR2, MTPN, MUC1, MUC13, MUC17, MUC3A, MUC3B, MUC4, MVD, MX1, MX2, MXD1, MYADM, MYCL, MYCLP1, MYL6B, MYO15B, MYO1B, MYO6, MYZAP, MZT2A, MZT2B, N4BP2L1,
NAA25, NAB1, NAMPT, NAPG, NCCRP1, NCEH1, NCK1, NCOA7, NDEL1, NDUFA13, NDUFB10, NDUFS6, NECTIN4, NEDD4, NEDD4L, NEURL3, NFATC2, NFE2L2, NFIL3, NFKB1, NFKBIA, NFKBID, NFKBIE, NFKBIZ, NHERF2,
NHLRC2, NINJ1, NIPSNAP2, NKTR, NLGN2, NLRC5, NOCT, NOS2, NPC1, NPC2, NPEPPS, NR1D1, NR1D2, NR4A1, NRAS, NRBP2, NTHL1, NTN5, NUAK2, NUB1, NUDT4, NUP58, NUTF2, OASL, OAZ1,
ODC1, OGA, OMG, ONECUT2, OPTN, OSBPL10, OSER1, OTUB1, OTUD3, OVOL1, OXR1, OXSR1, PABIR1, PAK2, PAN3, PARD6B, PARL, PARP8, PATL1, PAWR, PBX4, PCBP1, PCBP2, PCGF1, PCK1,
PCNP, PDE4D, PDE9A, PDK4, PDLIM1, PDLIM4, PDLIM5, PELI1, PER1, PER3, PERP, PFDN2, PFN1, PGAP1, PHF1, PHF3, PHLDA2, PHPT1, PIAS1, PICALM, PIM1, PIM3, PITPNB, PITX1, PLA2G3,
PLAU, PLAUR, PLCXD1, PLEK2, PLEKHA4, PLEKHG3, PLEKHH2, PLK3, PLLP, PMAIP1, PMF1, PMF1-BGLAP, PML, PMP22, PNN, PNPLA3, PNRC1, POC1B, POLR1H, POLR2J, POLR2J2, POLR2J3, POLR2M, POU2F1, POU2F3,
PPARG, PPDPF, PPM1B, PPP1CB, PPP1R12A, PPP1R14D, PPP1R15A, PPP1R15B, PPP1R18, PPP1R2, PPP1R2B, PPP1R2P1, PPP2CA, PPP2R5E, PPP3CC, PPP3R1, PPP4R2, PRDM1, PRDX3, PRELID2, PRKAA1, PRKAR1A, PRKCG, PROSER2, PRPS2,
PRR13, PRRC1, PRRC2C, PRRG1, PRRX2, PRSS1, PRSS2, PRSS22, PRSS3, PRSS3P2, PRXL2C, PSAPL1, PSG1, PSG3, PSG4, PSG6, PSG7, PSG8, PSG9, PSIP1, PTBP2, PTBP3, PTGS2, PTP4A1, PTP4A2,
PTPN12, PXDC1, QPCT, R3HDM4, RAB11A, RAB12, RAB14, RAB1A, RAB21, RAB2B, RAB32, RAB5A, RAB6A, RAB6C, RAB6D, RAB7A, RAB8B, RAB9A, RABAC1, RAC1, RAC2, RAD21, RAD23B, RAI14, RALA,
RALGDS, RALY, RANBP9, RAP1A, RAP1B, RAP1BL, RAP1GAP, RAP2C, RAPH1, RBCK1, RBM14, RBM14-RBM4, RBM15, RBM22, RBM27, RBM5, RBM6, RBM7, RBP3, RBPMS, RCOR1, REG4, REL, RELA, RFFL,
RGL3, RGMB, RHAG, RHCG, RHEB, RHOV, RHPN2, RHPN2P1, RIMKLB, RIOK3, RIPK2, RIPOR3, RLIM, RMC1, RNASE1, RNF11, RNF111, RNF114, RNF126, RNF128, RNF186, RNF223, RNF224, RNF39, ROBO1,
ROCK2, RORA, RP2, RPL13, RPL18, RPL19, RPL28, RPL36, RPP25, RPS15, RPS6KA3, RPS6KA5, RPS6KB1, RRAD, RRAGC, RRAS2, RREB1, RSF1, RSRC2, RYBP, S100A14, S100A6, SAP30BP, SARNP, SCAMP1,
SCAND1, SCARB2, SCOC, SDC4, SDCBP, SDE2, SDHD, SEC24A, SEC24B, SEC24D, SECISBP2L, SECTM1, SELENOK, SELENOW, SEMA4B, SEMA7A, SEPTIN10, SERF2, SERPINE2, SERTAD2, SERTAD3, SETD5, SGMS1, SGMS2, SGSH,
SGSM3, SH2B3, SH3BP2, SH3RF1, SHISA4, SHOC2, SIK1, SINHCAF, SIRT6, SKIL, SLAIN2, SLC16A1, SLC17A9, SLC19A2, SLC20A1, SLC25A22, SLC25A25, SLC25A29, SLC2A1, SLC2A6, SLC30A7, SLC35A3, SLC36A4, SLC37A1, SLC3A2,
SLC44A4, SLC5A3, SLC6A18, SLC6A19, SLC6A7, SLC7A5, SLCO1B1, SLCO1B3, SLCO1B7, SLCO2A1, SLFN11, SLFN13, SLK, SLMAP, SMAD2, SMCHD1, SMG7, SMIM22, SMIM35, SMNDC1, SMOX, SMURF2, SNCG, SNF8, SNRK,
SNRNP48, SNTB1, SNX16, SOCS3, SOD2, SOS1, SP100, SPAG9, SPG21, SPICE1, SPIN4, SPOCD1, SPOPL, SPRED2, SQLE, SREBF1, SRGAP1, SRRM1, SRRM2, SRSF2, SRSF3, SRSF5, SS18, ST13, ST13P4,
ST13P5, ST3GAL4, STARD4, STAU1, STAU2, STK38L, STOM, STRIP2, STRN, STRN3, STX11, STX4, STYK1, STYX, SUCLG2, SUCO, SUDS3, SULT2B1, SUPT20H, SUZ12, SWAP70, TAB2, TAF1D, TAF9B, TANC1,
TAX1BP1, TBC1D10A, TBC1D15, TBC1D22B, TBL1XR1, TBX3, TC2N, TCEA1, TCERG1, TCIM, TERT, TFAP2A, TFF3, TFG, TGFA, TGFBI, THAP1, TIMM23, TIMM23B, TIMP1, TIPARP, TJAP1, TM9SF3, TMC5, TMCC3,
TMED7, TMED7-TICAM2, TMEM120B, TMEM135, TMEM234, TMEM238, TMEM238L, TMEM256, TMEM39A, TMEM41B, TMF1, TMPRSS2, TNF, TNFAIP3, TNFAIP6, TNFRSF10A, TNFRSF10B, TNFRSF10C, TNFRSF10D, TNFRSF11A, TNFRSF21, TNFSF9, TNIP1, TNNT1, TNS4,
TOP1, TOX3, TPD52, TPM2, TPRA1, TRAF6, TRAFD1, TRAPPC6B, TRIB3, TRIM15, TRIM16, TRIM16L, TRIM25, TRIP10, TRIQK, TRMT11, TSC22D1, TSC22D2, TSC22D3, TSPAN13, TSPAN15, TSPYL2, TSTD1, TTC39B, TTLL3,
TUFT1, TVP23B, TVP23C, TVP23C-CDRT4, TWSG1, UBA6, UBALD1, UBALD2, UBAP2, UBAP2L, UBC, UBE2B, UBE2D1, UBE2D3, UBE2H, UBE3A, UBL3, UBOX5, UBQLN1, UBXN1, UBXN11, UCKL1, UGCG, UGT1A10, UGT1A7,
UGT1A8, UGT1A9, UNC119, USP10, USP12, USP14, USP32, USP38, USP6, VAPA, VASP, VCL, VDAC1, VEGFA, VEZF1, VEZT, VIPR1, VMP1, VPS28, WAC, WAPL, WASHC4, WASL, WDFY1, WDR26,
WDR83OS, WEE1, WIPF3, WNT7B, WSB1, WTAP, XRCC3, YARS1, YBX2, YIPF4, YIPF6, YOD1, YPEL3, YPEL5, YTHDF3, YWHAG, YWHAZ, YY1AP1, ZBTB1, ZBTB21, ZBTB25, ZBTB43, ZC3H12A, ZFAND3, ZFAND5,
ZFAND6, ZFC3H1, ZFP36, ZFP36L1, ZFP91, ZHX2, ZMAT3, ZMYM2, ZMYM5, ZMYM6, ZNF143, ZNF207, ZNF217, ZNF267, ZNF292, ZNF394, ZRSR2, ZRSR2P1, ZSWIM6, ZYX

Study: PMC7553275
